Organism: Canis lupus familiaris
Source: Gene Ontology annotations
Aspect: molecular function
Evidence codes: IBA biological aspect of ancestor

Shown not to apply (1):
- PM20D2 (peptidase M20 domain containing 2): enables, IBA

GO term: para-aminobenzoyl-glutamate hydrolase activity
Catalysis of the reaction: para-aminobenzoyl-glutamate + H2O = para-aminobenzoate + L-glutamate.
Identifier: GO:0071713
Parent terms: is a hydrolase activity, acting on carbon-nitrogen (but not peptide) bonds, in linear amides
